Dengue virus 2 Thailand/TH-36/1958: curated Gene Ontology annotations
Source: UniProt-GOA
Evidence codes: ISS sequence or structural similarity

extracellular region (cellular component, GO:0005576)
- P29984 (Genome polyprotein): located in, ISS

host cell endoplasmic reticulum membrane (cellular component, GO:0044167)
- P29984: located in, ISS

virion membrane (cellular component, GO:0055036)
- P29984: located in, ISS
